Organism: Homo sapiens
Source: miEAA, miRWalk GO mature

microRNAs (12):
- hsa-miR-133a-3p
- hsa-miR-16-5p
- hsa-miR-183-5p
- hsa-miR-18a-3p
- hsa-miR-192-5p
- hsa-miR-193b-3p
- hsa-miR-30d-5p
- hsa-miR-320a-3p
- hsa-miR-324-5p
- hsa-miR-34a-5p
- hsa-miR-375-3p
- hsa-miR-98-5p

microRNA set: GO0016926 protein desumoylation
